# multiple epiphyseal dysplasia 1

Organism: Xenopus tropicalis
Source: Alliance of Genome Resources disease annotations
Evidence codes: IEA electronic annotation

A multiple epiphyseal dysplasia that has material basis in heterozygous mutation in the COMP gene on chromosome 19p13.

Associated genes (1):
- comp (cartilage oligomeric matrix protein): implicated via orthology, IEA based on COMP (Hsa)

Identifier: DOID:0070303
Synonyms: EDM1; MED1; multiple epiphyseal dysplasia, cartilage oligomeric matrix protein related; multiple epiphyseal dysplasia, COMP-related; MULTIPLE EPIPHYSEAL DYSPLASIA TYPE 1; polyepiphyseal dysplasia type 1
Parent terms: is a autosomal dominant disease; is a multiple epiphyseal dysplasia
